GO term: pentose transmembrane transport
Species: Rattus norvegicus
Database: Gene Ontology annotations
Description: The process in which pentose is transported across a lipid bilayer, from one side of a membrane to the other. A pentose is any aldose with a chain of five carbon atoms in the molecule.
Identifier: GO:0015750
Parent terms: is a monosaccharide transmembrane transport
Aspect: biological process
Evidence codes: ISO sequence orthology

Genes annotated directly (1):
- Slc5a3 (solute carrier family 5 member 3): involved in, ISO
